Organism: Homo sapiens
Source: Enrichr library BioPlex 2017
Set type: proteins that physically interact with the named protein or belong to its complex
Resource: http://bioplex.hms.harvard.edu/

Genes (62):
- ADISSP (adipose secreted signaling protein)
- C12orf57 (chromosome 12 open reading frame 57)
- CCDC85B (coiled-coil domain containing 85B)
- CCDC85C (coiled-coil domain containing 85C)
- CDCA2 (cell division cycle associated 2)
- CNST (consortin, connexin sorting protein)
- CSRNP1 (cysteine and serine rich nuclear protein 1)
- CSRNP2 (cysteine and serine rich nuclear protein 2)
- DNAAF10 (dynein axonemal assembly factor 10)
- EIF2AK4 (eukaryotic translation initiation factor 2 alpha kinase 4)
- ERBIN (erbb2 interacting protein)
- GPN3 (GPN-loop GTPase 3)
- GYS1 (glycogen synthase 1)
- GYS2 (glycogen synthase 2)
- HOMEZ (homeobox and leucine zipper encoding)
- KIF18A (kinesin family member 18A)
- KIFBP (kinesin family binding protein)
- KNL1 (kinetochore scaffold 1)
- LRRC1 (leucine rich repeat containing 1)
- MKI67 (marker of proliferation Ki-67)
- NUP153 (nucleoporin 153)
- PDRG1 (p53 and DNA damage regulated 1)
- PEAK1 (pseudopodium enriched atypical kinase 1)
- PHACTR4 (phosphatase and actin regulator 4)
- PIH1D1 (PIH1 domain containing 1)
- PLCL2 (phospholipase C like 2)
- POLR2E (RNA polymerase II, I and III subunit E)
- POLR3A (RNA polymerase III subunit A)
- POLR3E (RNA polymerase III subunit E)
- PPP1CB (protein phosphatase 1 catalytic subunit beta)
- PPP1CC (protein phosphatase 1 catalytic subunit gamma)
- PPP1R10 (protein phosphatase 1 regulatory subunit 10)
- PPP1R11 (protein phosphatase 1 regulatory inhibitor subunit 11)
- PPP1R13B (protein phosphatase 1 regulatory subunit 13B)
- PPP1R13L (protein phosphatase 1 regulatory subunit 13 like)
- PPP1R16B (protein phosphatase 1 regulatory subunit 16B)
- PPP1R18 (protein phosphatase 1 regulatory subunit 18)
- PPP1R2 (protein phosphatase 1 regulatory inhibitor subunit 2)
- PPP1R37 (protein phosphatase 1 regulatory subunit 37)
- PPP1R3D (protein phosphatase 1 regulatory subunit 3D)
- PPP1R7 (protein phosphatase 1 regulatory subunit 7)
- PPP1R8 (protein phosphatase 1 regulatory subunit 8)
- PPP1R9A (protein phosphatase 1 regulatory subunit 9A)
- PPP1R9B (protein phosphatase 1 regulatory subunit 9B)
- RASSF7 (Ras association domain family member 7)
- RASSF8 (Ras association domain family member 8)
- RIF1 (replication timing regulatory factor 1)
- RPAP3 (RNA polymerase II associated protein 3)
- RUVBL1 (RuvB like AAA ATPase 1)
- SCRIB (scribble planar cell polarity protein)
- SH2D4A (SH2 domain containing 4A)
- SHOC2 (SHOC2 leucine rich repeat scaffold protein)
- SUPT6H (SPT6 homolog, histone chaperone and transcription elongation factor)
- TANC2 (tetratricopeptide repeat, ankyrin repeat and coiled-coil containing 2)
- TP53BP2 (tumor protein p53 binding protein 2)
- TPRN (taperin)
- URI1 (URI1 prefoldin like chaperone)
- UXT (ubiquitously expressed prefoldin like chaperone)
- WBP11 (WW domain binding protein 11)
- YLPM1 (YLP motif containing 1)
- ZFYVE16 (zinc finger FYVE-type containing 16)
- ZFYVE9 (zinc finger FYVE-type containing 9)

Gene list: PPP1CA
